dilated cardiomyopathy 1E
Rattus norvegicus, Alliance of Genome Resources disease annotations

A dilated cardiomyopathy that has material basis in mutation in the SCN5A gene on chromosome 3p22.2.

Identifier: DOID:0110433
Synonyms: cardiomyopathy, dilated, with conduction disorder and arrhythmia; CDCD2; CMD1E; dilated cardiomyopathy with conduction defect 2
Parent terms: is a autosomal dominant disease; is a dilated cardiomyopathy
Evidence codes: IEA electronic annotation

Associated genes (1):
- Scn5a (sodium voltage-gated channel alpha subunit 5): implicated via orthology, IEA based on SCN5A (Hsa)
